# Abnormal forearm morphology

Organism: Homo sapiens
Source: Human Phenotype Ontology gene annotations

An abnormality of the lower arm.

Genes with this phenotype in their diseases (2):
- RAI1 (retinoic acid induced 1): Smith-Magenis syndrome (OMIM:182290, occasional)
- COL7A1 (collagen type VII alpha 1 chain): Dystrophic epidermolysis bullosa pruriginosa (ORPHA:89843, occasional)

Further genes annotated to more specific terms (245):
AEBP1, AFF3, AFF4, AGA, ALDH3A2, ALG12, ANAPC1, APC, ARID1B, ASXL1, ATR, B2M, B3GALT6, B3GAT3, B4GALT7, BAZ1B, BCOR, BGN, BHLHA9, BICRA, BMP1, BMPR1B, BRAF, BRCA1, BRCA2,
BRD4, BRIP1, BUD23, CANT1, CBL, CCDC8, CCN2, CCNQ, CD96, CDC45, CHD7, CHN1, CHRNG, CHST3, CHSY1, CILK1, CLCN3, CLIP2, COL10A1, COL11A1, COL1A1, COL27A1, COL2A1, COL5A1, COL5A2,
COL9A1, COL9A2, COL9A3, COLEC10, COLEC11, COMP, CPLX1, CREBBP, CSGALNACT1, CTBP1, CUL7, CYP26B1, DHCR7, DHODH, DNAJC30, DONSON, DVL1, DYNC2H1, EIF4A3, EIF4H, ELN, EP300, ERCC1, ERCC4, ERI1,
ESCO2, EXOC6B, EXT1, EXT2, EXTL3, FAAP100, FANCA, FANCB, FANCC, FANCD2, FANCE, FANCF, FANCG, FANCI, FANCL, FANCM, FGF10, FGF23, FGF9, FGFR1, FGFR2, FGFR3, FGFRL1, FKBP10, FKBP6,
FLNA, FLNB, FLVCR1, FZD2, GDF5, GLI3, GNPNAT1, GPC6, GSC, GTF2I, GTF2IRD1, GTF2IRD2, HDAC8, HOXA11, HOXD13, IFIH1, IFITM5, IFT43, IFT81, IHH, JAG1, KAT6B, KIF22, KRAS, L1CAM,
LAMA5, LBR, LEF1, LETM1, LIMK1, LMBR1, LMX1B, LRP4, LZTR1, MACROH2A1, MAD2L2, MAF, MAFB, MAGEL2, MAP2K1, MAP2K2, MAP3K7, MASP1, MAU2, MECOM, METTL27, MLXIPL, MMP13, MMP9, MRAS,
MYH3, NALCN, NCF1, NDN, NIPBL, NOG, NOTCH2, NPR2, NRAS, NSD2, OBSL1, P3H1, PALB2, PCNT, PDE4D, PIEZO2, PIGT, PITX1, PLXND1, POR, PPFIA3, PRKAR1A, PRKG2, PSMD12, PTDSS1,
PTPN11, RAB3GAP2, RAD21, RAD51, RAD51C, RAF1, RASA2, RBM10, RBM8A, RECQL4, REV3L, RFC2, RFWD3, RIPK4, RIT1, RNU4ATAC, ROR2, RPL26, RPS19, RRAS, RRAS2, SALL4, SAMD9, SCARF2, SETBP1,
SF3B4, SHH, SHOX, SKI, SLC13A1, SLC26A2, SLC39A13, SLX4, SMAD6, SMC1A, SMC3, SNRPN, SOS1, SOS2, SOX9, SPRED2, SRCAP, STX1A, TAPT1, TBC1D32, TBL2, TBX15, TBX22, TBX3, TBX5,
TGFB1, TMEM270, TMEM67, TNFRSF11A, TNNI2, TNNT3, TPM2, TRIO, TRIP11, TRPV4, TWIST1, UBE2T, VPS35L, VPS37D, WHCR, WNT5A, WNT7A, XRCC2, XYLT1, ZIC3

Identifier: HP:0002973
Synonyms: Abnormality of the forearm
Parent terms: is a Abnormality of the upper limb
Child terms with annotated genes: Abnormality of the radioulnar joints (5); Absent forearm (2); Forearm reduction defects (2); Abnormal forearm bone morphology (244)
